Compounds and their targets, Probes & Drugs
Organism: Homo sapiens
Each line gives the genes, then the name.

AR (biochemical pActivity 9.05; cellular pActivity 8.44) -> LGD-3303
AR (biochemical pActivity 9.1) -> PK1
AR (biochemical pActivity 9.52) -> PD005170
AR (biochemical pActivity 9.61; cellular pActivity 9.52) -> PD004758
AR (cellular pActivity 10.0) -> PD172460
AR (cellular pActivity 10.0) -> PD172474
AR (cellular pActivity 10.02) -> PD172484
AR (cellular pActivity 4.3) -> WAY-645790
AR (cellular pActivity 4.3); MRGPRX4 (cellular pActivity 7.0) -> PD242707
AR (cellular pActivity 5.13) -> WAY-323877
AR (cellular pActivity 5.16) -> PD217269
AR (cellular pActivity 5.18) -> PD217753
AR (cellular pActivity 5.21) -> PD000575
AR (cellular pActivity 5.21) -> PD215975
AR (cellular pActivity 5.27) -> PD218766
AR (cellular pActivity 5.28) -> PD181447
AR (cellular pActivity 5.28) -> PD217924
AR (cellular pActivity 5.3) -> PD120917
AR (cellular pActivity 5.3) -> PD218831
AR (cellular pActivity 5.33) -> PD215973
AR (cellular pActivity 5.34) -> PD181893
AR (cellular pActivity 5.35) -> PD182776
AR (cellular pActivity 5.4) -> CLP-3094
AR (cellular pActivity 5.45) -> PD217333
AR (cellular pActivity 5.46) -> PD218007
AR (cellular pActivity 5.48) -> WAY-309640
AR (cellular pActivity 5.48) -> PD120921
AR (cellular pActivity 5.51) -> PD216968
AR (cellular pActivity 5.52) -> ARD-4052
AR (cellular pActivity 5.52) -> PD216991
AR (cellular pActivity 5.66) -> PD217687
AR (cellular pActivity 5.66) -> PD217692
AR (cellular pActivity 5.7) -> SNIPER(AR)-26
AR (cellular pActivity 5.76) -> PD181866
AR (cellular pActivity 5.78) -> PD216908
AR (cellular pActivity 5.79) -> PD121176
AR (cellular pActivity 5.82) -> SNIPER(AR)-23
AR (cellular pActivity 5.83) -> PD217335
AR (cellular pActivity 5.84) -> PD216934
AR (cellular pActivity 5.87) -> PD181874
